# postsynaptic cytoskeleton organization

Organism: Mus musculus
Source: Gene Ontology annotations
Aspect: biological process
Evidence codes: IDA direct assay; IMP mutant phenotype; ISO sequence orthology

A process that is carried out at the cellular level which results in the assembly, arrangement of constituent parts, or disassembly of cytoskeletal structures comprising cytoskeletal filaments and their associated proteins in the postsynaptic cytoskeleton.

Genes annotated directly (3):
- Kif2c (kinesin family member 2C): involved in, IDA (occurs in glutamatergic synapse; occurs in hippocampal formation) PMID:35138249; IMP (occurs in glutamatergic synapse; occurs in hippocampal formation) PMID:35138249
- Cit (citron): involved in, ISO
- Enah (ENAH actin regulator): involved in, ISO

Further genes annotated to more specific terms (32):
- Abi2 (abl interactor 2)
- Actb (actin, beta)
- Actbl2 (actin, beta-like 2)
- Acte1 (actin, epsilon 1)
- Actg1 (actin, gamma, cytoplasmic 1)
- Actn2 (actinin alpha 2)
- Actn4 (actinin alpha 4)
- Actr3 (ARP3 actin-related protein 3)
- Adgrb1 (adhesion G protein-coupled receptor B1)
- Arf1 (ARF GTPase 1)
- Arhgef7 (Rho guanine nucleotide exchange factor)
- Camk2b (calcium/calmodulin-dependent protein kinase II, beta)
- Cpne6 (copine VI)
- Dbn1 (drebrin 1)
- Dbnl (drebrin-like)
- Ezr (ezrin)
- Farp1 (FERM, ARH/RhoGEF and pleckstrin domain protein 1)
- Frmpd4 (FERM and PDZ domain containing 4)
- Ina (internexin neuronal intermediate filament protein, alpha)
- Myh10 (myosin, heavy polypeptide 10, non-muscle)
- Nefh (neurofilament, heavy polypeptide)
- Nefl (neurofilament, light polypeptide)
- Nos1ap (nitric oxide synthase 1 (neuronal) adaptor protein)
- Ppp1r9a (protein phosphatase 1, regulatory subunit 9A)
- Rac1 (Rac family small GTPase 1)
- Rac3 (Rac family small GTPase 3)
- Rock2 (Rho-associated coiled-coil containing protein kinase 2)
- Sh3gl2 (SH3-domain GRB2-like 2)
- Sipa1l1 (signal-induced proliferation-associated 1 like 1)
- Srcin1 (SRC kinase signaling inhibitor 1)
- Wasf2 (WASP family, member 2)
- Wasl (WASP like actin nucleation promoting factor)

Identifier: GO:0099188
Parent terms: is a cytoskeleton organization; part of postsynapse organization
Child terms with annotated genes: postsynaptic actin cytoskeleton organization (29); postsynaptic intermediate filament cytoskeleton organization (3)
